# PMC6343723-kcbt-20-02-1523849-s001.docx-2-KIT KIT

Organism: Homo sapiens
Source: Enrichr library Rummagene kinases
Set type: gene sets mined from supplementary tables of open-access papers
Resource: https://rummagene.com/

Genes (25):
BORCS8-MEF2B, KLHL6, KMT2A, KRAS, LRP1B, MAP2K1, MAP2K2, MAP2K4, MAP3K1, MAP3K13, MCL1, MDM2, MDM4, MED12, MEF2B, MEN1, MET, MITF, MLH1, MPL, MRE11, MSH2, MSH6, MTOR, MUTYH

Study: PMC6343723
